Set: PMC4490784-elife06535s001.xlsx-Sheet1-Fig 1-Source Data 1 Selectivity Profile Of i-CDK9 CDK9
Species: Homo sapiens
Database: Enrichr library Rummagene kinases
Study: PMC4490784
Set type: gene sets mined from supplementary tables of open-access papers
Resource: https://rummagene.com/

Genes (350):
AAK1 ABL2 ACVR1 ACVR1B ACVR2A ACVR2B ACVRL1 AKT1 AKT2 AKT3 ALK ANKK1 AURKA AURKB AURKC AXL BLK BMP2K BMPR1A BMPR1B BMPR2 BMX BRAF BRSK1 BRSK2
BTK BUB1B-PAK6 C8orf44-SGK3 CAMK1 CAMK1D CAMK1G CAMK2A CAMK2B CAMK2D CAMK2G CAMK4 CAMKK1 CAMKK2 CASK CDC42BPA CDC42BPB CDC42BPG CDK11A CDK11B CDK13 CDK14 CDK15 CDK16 CDK17 CDK18
CDK2 CDK3 CDK5 CDK7 CDK8 CDK9 CDKL1 CDKL2 CDKL3 CDKL5 CHEK1 CHEK2 CHUK CILK1 CIT CLK1 CLK2 CLK3 CLK4 COQ8A COQ8B CSF1R CSK CSNK1A1 CSNK1D
CSNK1E CSNK1G1 CSNK1G2 CSNK1G3 CSNK2A1 CSNK2A2 CSNK2A3 DAPK1 DAPK2 DAPK3 DCLK1 DCLK2 DCLK3 DDR1 DDR2 DMPK DSTYK DYRK1A DYRK1B DYRK2 EGFR EIF2AK1 EIF2AK2 EPHA1 EPHA2
EPHA3 EPHA4 EPHA5 EPHA6 EPHA7 EPHA8 EPHB1 EPHB2 EPHB3 EPHB4 EPHB6 ERBB2 ERBB3 ERBB4 ERN1 FER FES FGFR1 FGFR2 FGFR3 FGFR4 FGR FLT1 FLT3 FLT4
FPGT-TNNI3K FRK FYN GAK GRK1 GRK4 GSK3A GSK3B HCK HIPK1 HIPK2 HIPK3 HIPK4 HUNK IGF1R IKBKB IKBKE INSR INSRR IRAK1 IRAK3 IRAK4 ITK KDR KIT
LATS1 LATS2 LCK LIMK1 LIMK2 LRRK2 LTK LYN MAK MAP2K1 MAP2K2 MAP2K3 MAP2K4 MAP2K5 MAP2K6 MAP2K7 MAP3K1 MAP3K10 MAP3K11 MAP3K13 MAP3K15 MAP3K19 MAP3K2 MAP3K20 MAP3K3
MAP3K4 MAP3K5 MAP3K6 MAP3K9 MAP4K1 MAP4K2 MAP4K3 MAP4K4 MAP4K5 MAPK1 MAPK10 MAPK15 MAPK3 MAPK7 MAPK8 MAPK9 MAPKAPK2 MAPKAPK5 MARK1 MARK2 MARK3 MARK4 MAST1 MATK MELK
MERTK MET MINK1 MKNK1 MKNK2 MST1 MST1L MST1R MTOR MUSK MYLK MYLK2 MYLK4 MYO3A MYO3B NEK1 NEK11 NEK2 NEK3 NEK4 NEK5 NEK6 NEK7 NEK9 NIM1K
NLK NTRK1 NTRK2 NTRK3 NUAK1 NUAK2 OSR1 PAK1 PAK2 PAK3 PAK4 PAK5 PAK6 PDGFRA PDGFRB PDPK1 PDPK2P PHKG1 PHKG2 PI4KB PIK3C2B PIK3C2G PIK3CA PIK3CB PIK3CD
PIK3CG PIM1 PIM2 PIM3 PIP4K2B PIP4K2C PIP5K1A PIP5K1C PKMYT1 PKN1 PKN2 PLK1 PLK2 PLK3 PLK4 PRKCD PRKCE PRKCH PRKCI PRKCQ PRKD1 PRKD2 PRKD3 PRKG1 PRKG2
PRKX PRKY PTK2 PTK2B PTK6 RAF1 RET RIOK1 RIOK2 RIOK3 RIPK1 RIPK2 RIPK4 ROCK1 ROCK2 ROS1 RPS6KB1 SBK1 SGK3 SIK2 SIK3 SLK SNRK SRC SRMS
SRPK1 SRPK2 SRPK3 STK10 STK11 STK16 STK17B STK24 STK25 STK26 STK3 STK32A STK32B STK32C STK33 STK35 STK36 STK38L STK39 SYK TAOK1 TAOK2 TAOK3 TBK1 TEC
TEK TESK1 TGFBR1 TGFBR2 TIE1 TLK1 TLK2 TNIK TNK1 TNK2 TNNI3K TPTEP2-CSNK1E TRPM6 TSSK1A TSSK1B TTK TXK TYRO3 ULK1 ULK2 ULK3 VRK2 WEE1 WEE2 ZAP70
